Organism: Saccharomyces cerevisiae S288C
Source: Gene Ontology annotations
Aspect: molecular function
Evidence codes: IBA biological aspect of ancestor; IDA direct assay

Genes annotated directly (2):
- MIY2 (ubiquitinyl hydrolase 1): enables, IDA PMID:27292798; IBA
- MIY3 (Miy3p): enables, IBA

GO term: cysteine-type carboxypeptidase activity
Catalysis of the hydrolysis of a single C-terminal amino acid residue from a polypeptide chain by a mechanism in which the sulfhydryl group of a cysteine residue at the active center acts as a nucleophile.
Identifier: GO:0016807
Parent terms: is a carboxypeptidase activity; is a cysteine-type exopeptidase activity
